Compound: LEVOSULPIRIDE
Species: Homo sapiens
Database: Probes & Drugs

Targets (7):
- DRD2 (dopamine receptor D2): antagonist; biochemical pActivity 8.22
- CYP2D6 (cytochrome P450 family 2 subfamily D member 6 (gene/pseudogene)): biochemical pActivity 4.4
- CYP1A2 (cytochrome P450 family 1 subfamily A member 2): biochemical pActivity 4.5
- CA2 (carbonic anhydrase 2): biochemical pActivity 7.4
- CA9 (carbonic anhydrase 9): biochemical pActivity 7.51
- DRD3 (dopamine receptor D3): antagonist; biochemical pActivity 8.1
- DRD4 (dopamine receptor D4): antagonist; biochemical pActivity 5.66
